Transcription factor: CHAMP1 (chromosome alignment maintaining phosphoprotein 1)
Species: Homo sapiens
Database: ChEA3 tissue library, osteoblast
Content: genes co-expressed with the factor in samples of this tissue

Co-expressed genes (300):
DROSHA, MAPK1IP1L, FOXJ2, PITPNB, HMGXB4, PROSER1, CASP2, PAK2, SCAF4, SP2, TAF4, SLC7A1, MED1, WIPF2, PPRC1, USP14, SPEN, MAP4, TOP2B, PRKACA, UBP1, GPR75, UBAP2L, MAGED1, PPP3CB,
SYNCRIP, SMAP2, MED14, RPRD2, AADAT, R3HDM1, NCOA6, CREB3L2, YWHAH, EIF4G1, WASF2, FUBP3, CCNK, SLAIN2, ABRAXAS2, CS, POFUT1, SEPTIN2, HNRNPR, WDR1, ADNP, PRRC2C, BCOR, GLIPR1, TMEM131L,
LSM14A, QSER1, PURB, UBQLN2, RBBP6, USP7, NHSL2, RTL8B, TARDBP, GATAD2B, GORASP2, SEC24B, SMC5, KRAS, GSPT1, BCL9, OTUD4, TPM4, MSL3, NUP214, ACTR2, C11orf24, GPHN, GBF1, PSMD5,
TFCP2, GPATCH8, PPP1R12A, TCERG1, SRRM1, ARID1A, ANKHD1-EIF4EBP3, LASP1, BACE1, PRP4K, TAF5L, IKZF4, ATP2A2, GANAB, TFG, ATF7, MORC2, POM121C, FUBP1, SEC24D, DNM1L, HNRNPDL, ELF4, NAF1, DLGAP4,
PTP4A1, SRSF10, IKZF5, HNRNPA1P16, CARM1, PIAS3, MOB1B, NFYA, KHDRBS1, PRR16, DDAH1, ARCN1, ANKRD52, PACS1, MPHOSPH10, DAG1, PRRC2A, GALNT2, DAGLA, MYH9, PRRC1, AP3M1, RAB14, USP13, TBC1D25,
GLYR1, YY1AP1, IWS1, EIF4G2, ATP6V1G2, ARHGAP17, SMAD3, HNRNPA1P49, ENTPD5, SH3RF1, MAGEE1, PRKAA1, AGK, RP11-686D22.7, RPN2, RP5-1028K7.3, ZYX, STIM2, TNFAIP1, NPAS4, SMG7, CCNYL1, IPO8, ODF2, ASIC1,
FBXO11, FOXC2, SEC24A, SCML2, SRF, CCN1, CBLL1, NECTIN1, PDIA3, USPL1, YLPM1, CTCF, GNB1, OXSR1, POM121, NLN, HNRNPUL2, EHD2, SH3BGRL3, EIF2AK1, YWHAB, PITPNA, TRMT13, AP1G1, WIZ,
NEK3, PPP2R5E, CILK1, WDFY1, FAM168B, NCOA5, WDR82, THAP12, TSLIG3A, TULP3, MTMR12, PPP3R1, YTHDF2, VANGL1, CBL, OCRL, CALM2P2, MYADM, RP3-468K18.6, BAIAP2, ZNF300, UBE2R2, RAC1, TYW1, CCNJ,
MDC1, CELSR2, CTC-281F24.5, ZBTB21, SH2D4A, SLC7A5, MMGT1, BDNF, E2F3, OBI1, MBTPS2, RRBP1, KIF1B, MAML1, RP11-521C10.1, GSPT2, MBLAC2, SRPRA, KDELR2, MTCL2, RP11-123K3.4, FAR1, CAPZB, NUDT17, COX10,
NCEH1, YWHAZ, ARL2BP, JRKL, LEPROTL1, TMED6, PTP4A3, CCDC92, ASAP1, FAF2, CNTF, CCDC47, ZNF146, CCDC88A, PPP1R8, ENG, TOMM70, OSBP, ANXA2, AC008522.1, CKAP4, RPS4XP3, SEC24C, RERE, SIMC1,
TMT1B, PPP1R15B, RINT1, XPO7, CHSY1, STX2, ZC3H7A, SEC63, HSP90B1, GNG12, AC108463.2, SRP9P1, SSR1, TPM2, BZW1P2, PLEKHG2, ROCK1, UBR7, POLR3B, PPP2R2A, VCL, YTHDF1, RCOR1, AC068533.7, QSOX2,
NAA15, RP11-500M8.7, KPNA3, U2SURP, HRCT1, METTL4, ZNF92, NOLC1, SEC23IP, HNRNPU, TEX261, FKTN, PIP5K1A, AIDA, CNTD1, NACAD, CAPNS1, SEC16A, CPSF6, NRAS, CLIC4, AC005077.14, DDX42, NIPBL, MAP1B
